Organism: Drosophila melanogaster
Source: Gene Ontology annotations
Aspect: biological process
Evidence codes: IBA biological aspect of ancestor; IEA electronic annotation

Genes annotated directly (3):
- CG11298 (uncharacterized protein): involved in, IEA
- stai (stathmin): involved in, IEA; IBA
- chb (chromosome bows): involved in, IEA

Genes annotated directly: involved in, IBA (7):
- CG15306 (uncharacterized protein)
- CG18190 (uncharacterized protein)
- CG2955 (uncharacterized protein)
- CG32371 (uncharacterized protein)
- Eb1 (Eb1)
- Mst27D (Male specific transcript 27D)
- pigs (pickled eggs)

Further genes annotated to more specific terms (32):
spas, wac, shot, beta-Spec, atl, Vhl, dgt4, mlt, Fign, dgt6, dar1, Cep135, Patronin, Apc2, Tbcd, dgt3, msd1, mv, Jupiter, alpha-Spec, msps, tacc, Mnat9, dgt2, nod,
msd5, dgt5, Mms19, Apc, mora, Efa6, futsch

GO term: regulation of microtubule polymerization or depolymerization
Any process that modulates the frequency, rate or extent of microtubule polymerization or depolymerization by the addition or removal of tubulin heterodimers from a microtubule.
Identifier: GO:0031110
Parent terms: is a regulation of microtubule cytoskeleton organization
Regulates: regulates microtubule polymerization or depolymerization
Child terms with annotated genes: negative regulation of microtubule polymerization or depolymerization (14); positive regulation of microtubule polymerization or depolymerization (10); regulation of microtubule polymerization (18); regulation of microtubule depolymerization (16)
